lymphoma cell
Homo sapiens, TISSUES (Jensen lab), knowledge channel; confidence from 1 to 5

A tumor cell of lymphoid tissue.

Identifier: BTO:0000785
Parent terms: is a blood cancer cell
Child terms with annotated genes: B-cell lymphoma cell (138); histiocytic lymphoma cell (9); T-cell lymphoma cell (18)
Aspect: BrendaTissueOBO

Genes annotated directly: confidence 4, UniProtKB-RC (217):
ANP32A, YWHAQ, RAB1B, WBP1L, SP100, SYCE2, XPO1, POU2F2, SLC7A1, SCP2, PKM, PHGDH, PPP3CC, ACSL1, NTMT1, CSE1L, TPP2, F2RL3, SERBP1, RPL37, TNFRSF13C, CPEB4, ZNF593, TRAF3, DNAJC19,
SLC25A5, RACK1, SF3A3, RAB11B, PLA2G7, FARSA, ATP5F1A, CFL1, CYFIP1, H4C8, ALG9, H4C12, RPSA, GBP5, AIP, PRPF40A, PABPN1, XPOT, H4C5, EEF1D, AKAP8L, YWHAE, PCSK7, ENO1, ACTB,
COA3, ADA, CCNT1, TIMM50, NPM1, VAMP7, NLRP12, ZNF701, CORO7-PAM16, GPI, SOCS1, CLEC2A, SNTB1, VIM, SLC3A2, JAKMIP2, PAICS, GIMAP5, CALM2, EMC3, GCSAM, DNAAF5, XPO5, LRR1, U2AF1,
ARL8B, HSPE1, TOR3A, POU2F1, POU2AF1, PCYOX1, IKZF3, FCRLA, GNB1, IL1B, MTCH2, STOML2, WIPI2, PHB1, LDHA, H4C11, APOBEC3G, PAK4, ATP6V1H, H4C4, HNRNPF, ILF3, SOCS3, ITGA6, MAPRE1,
LDHB, HBEGF, IL10RA, TCF3, ALYREF, CXCL2, KPNB1, WASF2, POLR2H, PSMD11, LAMTOR1, IMMT, RBBP4, MLEC, NPM3, MED18, IRAG2, AKR1B1, SFXN1, KHSRP, PDCD11, H4C15, ILDR1, YWHAZ, IPO9,
CXCL3, H4C14, CANX, CD74, SLC25A6, TPM3, CD180, TAOK3, SLC25A11, AXIN1, SOCS2, UST, H4C6, CALM1, RAB21, H4C9, VEZF1, TCF7, OAZ1, VDAC2, FIS1, CORO7, PDIA6, HSD17B12, IPO4,
YARS1, GCN1, RPS5, NCF2, GLRX3, NEDD9, VDAC1, H4C1, PSME2, GIMAP4, FANCI, NAA38, ACTL8, FASN, H4C2, SEPSECS, RPS24, ACTG1, EEF1A1, RAB11A, SRSF2, PSMD5, H4C3, HSD17B11, CCT8,
RAB14, MYL6, RELT, NUCLEOLIN, H4C16, TOMM22, SLA, NFATC1, SLC25A4, CCT4, SP110, CALM3, PRXL2A, HCLS1, EEF1G, PA2G4, ESYT1, RPL4, TMED9, BCL10, CCT2, CD40, FCRLB, HSPD1, SARNP,
DAD1, CAPNS1, H4C13, TRAF1, ATP5F1B, STIP1, ULBP1, ALPL, SYNGR2, CISD2, SLC19A1, SNRPA, ACE2, EPCAM, XPO7, LRPPRC, GAPT
